Structure: basal plate cartilage
Species: Danio rerio
Database: Alliance of Genome Resources curated wild-type expression
Identifier: ZFA:0001425
Synonyms: basal plate cartilages
Parent terms: is a chondrocranium cartilage; part of parachordal cartilage; part of neurocranium
Aspect: zebrafish anatomy

Genes expressed here (1):
- uxs1 (UDP-glucuronate decarboxylase 1): (Larval:Protruding-mouth, RNA in situ) PMID:20226781
